nipbl
Homo sapiens, Harmonizome dataset GeneRIF Biological Term Annotations

Nipped-B homolog (Drosophila). This gene encodes the homolog of the Drosophila melanogaster Nipped-B gene product and fungal Scc2-type sister chromatid cohesion proteins. The Drosophila protein facilitates enhancer-promoter communication of remote enhancers and plays a role in developmental regulation. It is also homologous to a family of chromosomal adherins with broad roles in sister chromatid cohesion, chromosome condensation, and DNA repair. The human protein has a bipartite nuclear targeting sequence and a putative HEAT repeat. Condensins, cohesins and other complexes with chromosome-related functions also contain HEAT repeats. Mutations in this gene result in Cornelia de Lange syndrome, a disorder characterized by dysmorphic facial features, growth delay, limb reduction defects, and mental retardation. Two transcript variants encoding different isoforms have been found for this gene. [provided by RefSeq, Jul 2008] (NCBI Entrez Gene Database, 25836)

Set type: biological term
Association: gene-biological term associations from literature-supported statements describing functions of genes
Measurement: association by literature curation

Genes (6):
CBX3 MDC1 NIPBL RNF168 SMC1A SMC3
